Organism: Homo sapiens
Source: Harmonizome dataset JASPAR Predicted Human Transcription Factor Targets 2025
Set type: transcription factor
Association: target gene-transcription factor associations predicted using known transcription factor binding site motifs
Measurement: association by computational motif search

Genes (2193):
H4C15, H3C7, AKAP17A, SLC39A13-AS1, EMB, MRPS30, RNASE12, PRR20E, H2AC11, COL3A1, ZNF518A, PGAP1, FGF13, FMO4, VEGFD, NELL2, PPIAL4E, MYOF, SLC25A27, CYP39A1, SLAMF6, TEX101, NOTCH2, TAS2R43, TAC4,
RSL24D1, USP9Y, RPRD1A, SMPDL3A, DPEP2, SOAT1, NANOS2, CLCA4, DNASE1L3, OR10K1, MS4A4A, SULT1B1, SAMSN1, GPHB5, MYOT, CDC5L, ATP5PB, TTC8, HDAC2, HMGCS2, CXXC1, OR2L5, ZACN, SGPP2, PPIAL4D,
RNF7, DESI2, SLC25A26, OR2T5, PTPRM, PCDHGA9, HLA-DQB2, FATE1, PNKD, SPATA7, RPL11, CCDC85B, IL36R, OPN5, EPX, MED7, TOR1AIP1, NEIL3, FCRLB, MFAP5, CES1, LRRC28, CLEC6A, UGT2B4, NPL,
HSFY2, ARHGEF33, JCAD, MANEA, CALCRL, BUB1B, KCNJ13, RGS22, USP17L21, USP17L19, USP17L17, USP17L12, RCAN1, IGFL2, S100G, HEATR3, KDM1B, CFH, NECAP1, HNRNPA1, FHL5, PCNX4, OR4M2B, BOLA1, H2AC21,
GBA3, DHRS2, ASB17, CA10, CFAP299, SELL, C1QTNF7, RHOB, VRTN, ABCD4, ACACB, CARD18, YAP1, DYNAP, PTH2R, MS4A3, PCDHB14, BUB1B-PAK6, CSF3, AP1M1, RAPGEF3, ARHGAP15, OR6Q1, LYZ, PEX26,
MGAT4A, LURAP1L, RNASE13, FAM174A, OR7G1, PFKL, SLTM, HAL, TRIM77, MLLT10, LYRM2, ALDH1A2, SCCPDH, KERA, OR7A5, TSEN2, NLRC4, G6PC2, POLR1B, KCNJ2, L3MBTL1, PTP4A1, AOAH, TRIM64C, FSHB,
TFCP2, XCL2, PDGFRA, ABCB7, POFUT3, TCF7L2, CD163L1, RBBP6, OR1L8, ZNF547, TMEM181, AOC1, CD40LG, NT5DC1, NSMCE2, IGSF8, BEST3, PGLYRP3, OR5H1, IL1B, PPIAL4G, PPIAL4H, RGL4, CPA4, SLC28A2,
ADH5, SARNP, KRTAP27-1, PAX3, OR8H1, FMN2, RDM1, PDE6A, AHRR, CYP2C18, CHURC1-FNTB, COX7C, PNRC2, LSM12, FCRL4, PDCL, POLG2, SCYGR6, CXCR4, TMEM45A, COBLL1, INSL5, CAVIN4, PLCG2, PDE6H,
FXR1, MITD1, SFI1, TMEM252, COQ10B, CD200R1, AREG, PRC1, CCDC169-SOHLH2, RIMKLB, MRPL48, MCM8, OR5D18, ZNF618, MKRN2OS, TMEM168, KRR1, FYCO1, UGT2B11, COMMD10, TUBB6, ZNF35, PATE3, FKBP14, USP17L4,
GSTO1, SHOC2, MYO1A, UPRT, PROX2, LRRTM3, OR2B2, ZBTB38, HNRNPA1L2, KLHL7, LACTB2, RORA, CFHR5, USP17L30, USP17L28, USP17L23, USP17L5, USP17L29, USP17L26, USP17L27, USP17L24, USP17L25, USP17L15, USP17L13, USP17L11,
USP17L18, CHPT1, MRPS10, OSGIN2, SLC38A7, CHAF1B, AGAP4, USP17L1, SMU1, TPMT, OR2J1, STPG2, FOLR2, SEC16B, CD86, MAGOHB, VPS53, GNG5B, SLFN12, OR1K1, DNAH14, FMC1-LUC7L2, REM1, RAMACL, ESD,
ZNF484, NME9, SACM1L, KRTAP21-1, CTSK, ZNF671, C1D, POLR3B, OR2B3, HEPACAM2, SPRY2, PPME1, C2CD3, OR9A2, DAD1, CBX5, GAD1, PPY, OR8U3, PEX5, GP2, TPD52L3, ZNF17, SOX4, CHMP4B,
PINX1, SEPHS2, PRR5-ARHGAP8, ASDURF, TSNAX-DT, OAF, KIF5A, AFF3, ZSCAN29, NFIL3, P2RY10, PRKAB1, PPT1, CCR2, SSX4, TACR1, DCAF6, TRPM8, SYAP1, ELOF1, GPR82, APOBEC3A_B, SPRY1, CTNNA3, TARP,
PNOC, NOL11, CFHR4, EPYC, RHOXF2, UGT2B10, ZP4, F9, GNAL, WDR35, GPR31, SLC4A1AP, BRMS1L, CITED2, TRIM54, PPM1B, RNF183, ZNF117, ERV3-1, SCRN3, CIRSR, CABS1, ERCC6L, BBS10, SYT1,
NPBWR1, MPP2, ITGA10, HLTF, PCTP, METTL25, ARHGEF6, MPP3, CCN5, IL36RN, F13B, GLRX5, TRNT1, IL5RA, HECW1, SFT2D3, KRT40, CHST4, CDCA7L, NRXN1, WSCD2, KLF5, SULT1C4, MAP3K13, GCNA,
SERF1A, SERF1B, RPS24, MGME1, PRDX3, DIRAS3, CNOT6, WFDC10B, SLC38A1, PLA2G12A, IL23R, ITGB5, RABEPK, SCGN, TRPC1, ATG10, PDGFD, ZSCAN22, ZNF8, FANCI, SLC35A3, NOL6, TINAGL1, ARHGAP24, PHF14,
PDXDC1, EID1, KLHDC1, CRTAC1, SLC9A4, BTN3A3, TAAR1, USP20, SEMA3C, WBP2NL, ANKRD42, PPDPFL, H2BC4, ABCD2, ALPK2, FGL1, FAM240A, NUTM2G, STAT6, EPHA4, SMIM10L2B, CLEC4E, SVOP, HSFY1, USP17L10,
TMEM139, TADA2B, VAT1L, NPVF, SMAD1, PRR23D2, LOX, KLHL5, EFCAB13, AOX1, TMEM100, ZPLD1, PKIA, ADGRL2, SNURF, PCDHGB5, HADHB, ABCG1, ID2, STRIT1, NTS, PLIN3, OR5M9, CDKAL1, CYB5R4,
ADRM1, CD83, SOCS4, METTL21C, HMGN2, PCDHGB1, ORMDL2, EFEMP1, SCIN, KRTAP2-3, ETFRF1, ROS1, PCDHA9, OR10K2, PTHLH, UPK1B, POU6F2, CTAGE8, HECA, PRPF38B, CHGA, GPR34, ACKR1, UCHL1, SLC2A2,
SLC22A24, H2AZ2, TP53AIP1, OR2AK2, GRIA2, METTL4, NDC80, SLC15A5, MPZL2, PMPCB, CEP120, MYO16, PAGE3, THRSP, ZFHX4, PCDHA11, BMPER, BRCA2, ZAR1L, ZNF45, BDH2, NDUFB3, HYCC2, KLKB1, TRIM44,
RRP8, LIPM, CCDC39, STX3, FRZB, SRP9, CCNQ, PLEKHF2, UGT2B28, DHRS7B, H2BC18, FCGBP, TNRC6B, MCM7, OR2B8, FAM151A, ATP6V0E1, CLEC1B, TFB1M, TAS1R2, UGT1A9, MITF, NSRP1, THUMPD3, WNK1,
TDO2, CROT, NOL8, DLX6, HBS1L, ZNF175, ZNF480, KIFC1, SLC25A51, HSPA8, GDPD2, OR52K2, ZC3HAV1, ZNF407, MRPL30, FABP4, CSRP1, ABCA10, SPESP1, VEPH1, DTWD1, FAM227B, VPS45, OR5AS1, HRNR,
CCDC182, PLCB1, ARID2, IGFBP6, RGS18, PLEKHA8, CYBRD1, AMACR, SLC14A2, IL1RAP, CXCL10, PRKD1, ITFG2, CCNA2, POTEB3, SNX12, OR2A1, PLEKHA3, OOSP4A, GCM1, HTN3, DLG1, POC1B-GALNT4, IL33R, IL18R1,
GULP1, IBSP, ACE2, SIM1, ZC2HC1A, RTTN, FANCC, OVCH2, UHMK1, SLC60A2, ASIC2, PCDHGA6, DEFB114, RPS4X, DCSTAMP, TAAR2, UTS2B, A2ML1, MARVELD2, CD5L, GDAP1, RCBTB2, ABCA13, CLRN1, GPR141,
NRAS, ADAM7, OR1C1, MPZ, SOX5, ABHD5, OR10V1, NEB, AGXT, USP17L22, USP17L20, PCDHB4, MLKL, DMRTB1, RGSL1, LMOD3, BDH1, SPRR2E, MREG, STARD10, ARAP1, TET2, SPINK8, ZNF655, GASK1A,
CT47C1, GRXCR1, TLR1, TLR6, TASL, FAM24A, STK38L, TRIM49D2, EXT2, DCBLD1, GABRA5, CUBN, CMSS1, YIPF5, EGLN2, PHOSPHO2, KLHL23, CFAP210, VCF1, HGD, OR56B2, TRIP11, VIT, MVK, RPS13,
MSI2, ASCC3, SERPINB11, CCNG2, YJU2B, ACTN2, YJU2, BCL2L2, OR5AP2, SPARCL1, MS4A18, DUSP12, TAS2R31, RNF215, DCAF8L2, LAMP5, KLHL38, UTP14C, CD163, TAS2R39, PLAC8, STYX, ALG13, TRMT11, IFT43,
PYROXD1, DRC11, ACKR3, NFIB, KCNK10, SMIM20, PLGLB1, CCDC15, LNCOG, SPDYE14, RPRD2, ZNF444, PRNP, RPS20, UMAD1, ANKFN1, TSFM, TSPAN11, TMEM102, OR14J1, FASTKD3, NR3C1, CCDC172, AMMECR1, GRIK5,
MED12, ATP13A4, TRHDE, ZFPM2, GDAP1L1, ACR, ERICH5, RNF43, OMD, VAV1, NCBP2L, SGTA, RCC1, QRSL1, RTN4IP1, H2AC19, HBD, NUDT7, CEACAM5, CDCP2, SEC14L2, MRPL58, LAMA4, CIMAP1C, LRAT,
MUSTN1, CSTL1, MORF4L2, NPNT, E2F7, ZNF212, OR10A3, EIF3M, CACNA1D, HNF1A, TRIM71, NDRG1, ARMC5, ZNF140, RPL21, ZNF75A, ERICH3, H3C13, MAP10, TTC23, PMEL, SPRTN, PKIB, SERINC1, FOXN4,
DRD3, RBM11, BPIFC, POLR2C, CSNK2B, KLHL15, ZCCHC3, SLC51B, OR12D1, PRR19, SATL1, ZNF711, GLYATL1, KIAA1586, ARTN, PPP1R3A, RIPK2, TMEM244, PECAM1, UBE3D, TIMD4, LINC02210-CRHR1, CLIC2, CD2BP2, TPP2,
APELA, VPS72, MCCD1, RPF1, EXOSC2, OR4K15, RAB33B, ANXA10, NKIRAS2, MTERF3, CENPC, HTR4, PPP2CB, ETV2, TNKS2, RCAN2, IGSF6, UBAP1L, FBXO15, NT5C1B-RDH14, NAT10, ZIC1, ZNF620, ZNF619, SYT12,
ACAD10, C6orf89, HSPA9, SLC27A4, NAPEPLD, NME1, OR8H2, ZNF613, TIPE3, RNASE2, DDX5, KIF20B, PRDX1, MARCHF9, ID1, BANP, APBB1IP, MAPK13, CFHR2, ZNF530, PPP6R2, MPG, CD74, RNASE3, SNX6,
TYR, PCDHGA10, CCL5, WDR54, BCL11B, ZNF275, H2BC13, ACTL8, PPARD, DUOX2, DUOXA2, RABGGTA, PCDHB7, PXYLP1, PTPRU, LAPTM5, SAA2, URI1, PRMT3, ITIH4, BLID, INSYN2B, ZNF679, SPTSSA, DIO2,
CDH13, OR1L6, ZNF195, S1PR3, RBMS3, NENF, SCAND1, FSHR, SPIN3, HYAL4, EID2B, OIP5, MAGEB10, RTP1, OR5C1, ITGBL1, OR2W3, OR5H15, SERPINA2, ALDH3A2, ZXDB, NOP16, IAPP, PSMB6, ZNF586,
SCG5, SFT2D2, FAM162A, NPIPB8, NCLN, CMC1, FLACC1, DCK, ETDB, MOCS2, LYRM9, ADGRF5, SOCS6, FASTKD1, SCGB1A1, CTAGE1, NRG1, SUCNR1, CPED1, RAB11FIP5, FAM9B, CLDN12, NPPC, EHD1, GGCT,
MYLIP, RPL23A, THAP10, ZGRF1, RWDD1, PARP1, GPX8, LRRC74A, ANGEL1, HNRNPH1, ASB11, MIPEP, NRBF2, ACOX3, FBXO10, ZNF560, CYTIP, ABCB11, CTSG, SYNGR2, C1QBP, CLIP4, ZSCAN20, GUCY2D, TEX51,
CHD7, DLGAP3, CXXC5, GNMT, OTUB2, FCGRT, RD3L, SLC22A5, SAA4, LIN37, DHX8, GARIN4, NLRP2B, TMEM154, CYP2B6, C1GALT1C1, LRRC52, SLC17A1, GIMAP4, STMP1, IL15, DUSP19, SLC22A9, MINDY4B, GRM6,
KIF14, ARPIN-AP3S2, EXT1, GTF2H1, PDSS1, AFF1, PPP1R10, TMEM63B, MASTL, TNFSF11, CFI, TULP4, ATOSA, TLR8, IGSF1, ZNF286A, LDHB, GBP1, AEN, CYB5R2, PLAUR, DISP1, MSANTD3, SPNS1, SAXO5,
RHAG, DHCR7, BMP5, CFHR3, ALDH1A1, STATH, KBTBD3, CYSLTR2, CLMP, LIFR, SLC6A7, PSMA7, LHX8, MRPL13, PKP2, IFIT1B, BDNF, CWC27, ZNF461, EDN2, PSMC1, GRID2, ATP5IF1, ASTE1, DCN,
S100A12, VAT1, OR2Z1, MMP9, RPL39, KRTAP1-5, TBX5, CALHM4, TXNDC9, OR10D3, HOXA5, KRTAP2-2, WASHC5, ALDH1L1, PRRG2, HERC3, PYURF, PIGY, TRIM49B, TRIM49C, ARHGEF12, ZNF391, LDHD, IL17F, UGT3A1,
CSNK2A2IP, HPX, CTRB1, FAABTP, ZNF627, CCP110, GMNN, FCGR2B, RNF180, ZC3H11C, RPL27A, TRIM66, OR2T1, SPINT4, LRP5, CD101, PLCL1, CLCA2, OSGEPL1, OR8B12, TMPRSS11D, MGAT5, DNAH17, LIPN, TMEM129,
FAM220A, SMIM10L3, TAS2R16, OR52D1, MMGT1, SLC9A7, IL27, IQCF3, KRTAP4-3, MAGEA8, WDR81, HDLBP, BIRC5, TRAPPC13, SLITRK5, SPRR2G, NPPB, DPH5, ANTXR2, DAZL, CA1, HERC6, IYD, GALNTL5, OXR1,
OR8K1, SOD1, ODAM, ACO1, SNX30, KRTAP13-4, VTA1, CGNL1, SPATA21, ZBTB33, FGF14, ADO, PKD1L3, RBFOX1, ETS1, PRRG1, TTC22, SLC22A1, LYG1, SCEL, HOXA7, DNALI1, IPO7, SELENOI, PTK7,
ZNF90, SOWAHA, TNFSF10, SMAD6, OR7C1, COPS3, CHST7, RPL35, MS4A15, UBA3, TOX4, CD48, OCEL1, CLCN4, ZBBX, COG2, PACRG, EIF2S3, ETDC, AP2B1, SRCAP, TCHHL1, SPMIP2, RAB34, KMO,
RNF11, HOPX, ABCC5, CEP89, FAAP24, JAML, TUNAR, FBXO25, OXA1L, CD1D, MOV10L1, CAMK4, PANX1, PAPOLB, SLITRK6, UBE2D4, URGCP, BBS1, CCNA1, HIVEP2, MAD1L1, CHL1, TNIP1, TPBG, SIRT7,
ANGPT1, HOXC4, IFNK, TAFA2, FCF1, AREL1, GKN1, DEFB116, PLAAT4, ZNF829, ZNF568, UGT2B17, GABRA1, OR4X1, BIN2, FRY, PRPF19, SPHK1, TMEM126A, SULT1C3, WDR41, BNIP3L, SFTPB, FASN, SSU72L2,
SSU72L1, SSU72L4, FBXO27, KLHL28, SMIM44, TPH2, SNRNP200, CLDN10, MAP3K19, TGFBR1, NOL4, KRTCAP3, GARIN3, SLC2A7, AATF, GOLGA6L7, KRTAP1-4, RGPD5, ZBTB14, ST7L, NRSN2, DCAF11, C1GALT1, EVX2, TBC1D7,
CCDC192, OLFM2, KPNB1, SCAP, TRIQK, RAMP1, TMEM191B, SPIN2A, ACTBL2, OR56B1, TMOD4, OTUD6A, IGSF10, RHOXF1, ITK, PPM1A, ATP8A2, SPATA20, DCST2, DCST1, BTN3A2, MIX23, SPDL1, TMLHE, STEAP1,
UTP20, BTNL9, OSGEP, HJURP, ACTR10, ZDHHC15, ZNF99, IQCC, TPRA1, DCTN2, ING1, NUS1, RPS27, KRTAP5-11, ARGFX, OR2J2, SF3B1, ISG20, LGALS16, CTSC, NIP7, CCDC34, GOLGA6L4, DNA2, DBI,
CYP19A1, VKORC1L1, CD200, OR8S1, SMAD5, CGN, TIGD5, STAC, RNF103-CHMP3, REG4, WFDC5, FOXR2, CMPK2, LYZL4, H2BN1, NBDY, MYH14, GPD2, DNTT, CD27, POTEF, MYL5, SBF1, TSLIG3A, MESD,
CALCB, SYCP2L, EHD2, FAM135A, ARHGAP11B, ARHGAP11A-SCG5, CAB39L, SETDB2, RBP4, CR1L, LRRC19, IKZF5, CCDC169, SNAP23, ZNF106, DYNLT5, KCNF1, SSU72L6, CLDN18, PMEPA1, RNF182, DMKN, MALRD1, RNF20, PGAP4,
SPEM3, MCM9, PAPLN, UBA5, VWA3B, CLEC3A, ABHD14A-ACY1, RGS4, IL13RA1, LGALS8, CIMAP2, NCR3LG1, TNFAIP6, ALKBH3, SERPINB4, IL17D, KRT36, MRPS27, CASR, UNC119B, TMEM209, TMTC1, OPRD1, TMEM243, POU3F4,
IL13RA2, RPLP1, HEYL, SELENOS, PCDHB3, CAPNS2, ARPP21, OR10G8, SEC24A, KRTAP9-7, ADAMDEC1, EXOSC8, UQCRH, FTO, ZNF124, TBCK, AARS2, GTF2E2, NAP1L2, WDR36, GUCA1ANB-GUCA1A, FAM47E-STBD1, PPARGC1A, ZCWPW2, EBLN2,
SLC2A9, OTOR, TUBA1C, PODXL2, DUT, MIURF, FAM170B, OR2L13, H4C7, ABT1, CMC4, NIPAL3, OR52E4, CAPN2, KLC1, EXOC3, ERVK3-1, LCA5, MRPS35, AQP9, SUFU, CRNKL1, ADGRL4, SLC27A6, OCIAD1,
INHBC, SRP19, PCDHA12, OR4P4, IL18RAP, MAPK6, SMIM10, GLS2, UTP23, MYH10, LMAN1L, NR2F2, CCDC50, PIGT, OR5D3, MID1IP1, DNAI7, CCT4, GPR75, COMMD1, CFAP65, SPATA31F3, XAGE5, FAM186B, PPP2R5B,
FAM111A, CASP1, DYNLT1, OR5D16, SYTL3, IL10RB, SLC25A48, EIF3F, MFSD11, OR6P1, OR10A6, STK38, NANOG, IFNGR2, VGF, PEX13, ACTA2, WNT10B, NPIPB3, NPIPB4, MRPL17, BYSL, MED20, OR10A7, RESP18,
OR10A4, FMNL1-AS1, LMO3, DRC8, CEACAM18, OR4D1, ARMCX2, CPT1A, SRP72, SMARCA5, GRPR, OGN, DNAI3, ERVV-1, FSTL5, PCNP, WDR74, EPPIN-WFDC6, TEX50, PLK4, TLR3, SHC4, GLRA1, MAGEB4, ING4,
INPP4A, AKIRIN1, SPATA31D4, SPATA31D3, OR13C4, ATP1B1, CAPRIN1, GVQW3, THRAP3, SLC25A4, OGDH, LRRC39, STK31, ZC3H12A, HPDL, MLNR, CDC16, KIF4A, KBTBD2, IFNG, DEFB125, NRARP, CCDC174, OAZ1, GARIN6,
CAPZA2, EPHA3, MOGAT1, SMG8, UAP1, EIF4G1, TFF1, H3-5, SDHA, CCDC127, PVR, STEAP4, TNR, MRAP, MMD2, ABCA8, ITPRIPL1, BRIP1, VPS26A, UNC50, MMP27, COA5, CFAP144, SSBP3, APOLD1,
LOXL2, CLDN22, DNAAF4, SRP54, ADD3, ARPP19, ACLY, ODAD4, OR10G7, SP140, NPEPL1, OR9I1, H2AC4, ZNF420, RNF26, FAM221A, SH3BGRL, RHEBL1, COMMD3, IKZF3, SULT1E1, FCN1, GABRG3, SPMIP8, GPAM,
ATP6AP2, SWAP70, SAXO6, MTHFD2L, DDX23, RAB3IP, FGF12, GABPA, OR1I1, ILK, DPPA4, VIM, MYOM2, PUM2, SPRR4, ZKSCAN2, IL31RA, TPX2, ENTREP1, TRIM24, KLRC1, TBR1, C8A, SLC26A3, ASB5,
NFKBIL1, PRKCE, CAPSL, VCX, VCPKMT, OR2T27, PPAN-P2RY11, OR51L1, NLRP3, PGBD1, KCTD16, CMPK1, SLC9B2, DNPEP, LRRTM1, IFI44, SNAP47, USP25, SCUBE2, RNF41, LAP3, WDHD1, ASB9, ASCL4, ZNF354A,
CDK5R1, ZNF518B, CRISP3, CRYBB2, PARP14, SERPINE3, FOXN3, EMCN, NDUFA9, AKAP3, PRXL2A, NKIRAS1, SCARB1, GGA2, LMO2, TBC1D13, ARL2, ANKRD44, AGTR2, FOXG1, SLC39A8, DCAKD, YY2, POGLUT3, H2BC5,
TM4SF5, PPRC1, PDE8B, TMED4, ZNF766, TTLL3, GMNC, ZNF66, NFX1, TM4SF1, LRRC37A2, SCD, KRT79, RIMBP2, MS4A7, HSPA1A, MS4A14, DEFB106B, PCSK4, REEP6, LPAR4, PSD4, RNASE6, MPZL3, ZNF385D,
REG3G, PCDHA7, RBM27, SBDS, ASB4, PLPPR5, NOX4, DHRS7C, ZNF227, SULT6B1, MRPL37, TIGD6, OR6C1, TMEM176B, MPEG1, CBR4, TP53, OR6K3, WDR11, TAAR8, CDCA7, AMBN, SCN9A, TRIM6-TRIM34, IMPACT,
SLC11A2, GATA4, RBM4B, LCE4A, NEDD9, CD244, SELENOP, POU2AF2, BRK1, OLIG2, RAD54L, AKR1E2, TRAF3IP3, NANOGNB, GCSAM, MFN2, TCAIM, MDFI, TRIM4, MED18, SYNGAP1, WASH8P, NCR1, MSGN1, TMOD3,
SCG3, NPIPB7, DSC3, RCBTB1, CDH19, RPL10L, KRTAP9-9, TREML2, AKR1C8, YIPF6, PDE4B, ZNF541, TAB2, FASTKD5, PON2, XAGE1A, OR2A25, KLHL4, LARP1B, KATNAL2, LCOR, TMEM186, DDAH1, RPAIN, OR5M10,
MOB2, OR4K3, VPS36, IER5, LNX1, CPNE9, DNAJB4, ALOX5AP, IFNB1, LDHAL6B, HNRNPM, MTFMT, PLA2G15, NTPCR, TMEM165, SRPX, TPO, RD3, RDH12, DYNC2H1, GPR32, TMPRSS11B, INSL6, WDR73, NPR2,
ARMCX4, SH2D6, QPCTL, DEFB118, LCN8, HEMGN, RNASE7, CFAP161, MROH2B, PRKCH, PTPRD, CPXM2, SGK1, IFITM2, ROBO3, MEIOB, CABIN1, BCAP29, COX5B, CDK8, LALBA, UGT1A10, COL14A1, CCT5, ATPSCKMT,
ZMYM1, WWP1, BPI, COG6, SDHAF3, DDIAS, PEX39, ADGRF3, XPA, OR4A16, IPO13, GJA10, SDCBP, OR51G1, USP13, CCNT2, ZNF589, WFIKKN2, NAT8, DNAAF3, ROBO1, BHLHE22, VPS50, EFCC1, TDRD15,
LDHC, ERP29, PIAS1, HLA-DOA, APOL5, HJV, ZNF549, FPR3, ESR2, TUBA3C, GZMK, NMRAL1, HOXB8, CHRNA1, RPL36A-HNRNPH2, BTK, RPL36A, JUP, KLHL9, OTC, RPGR, ZCWPW1, TARDBP, PCMTD2, SELENOH,
RALYL, DLL1, KCNE2, EHHADH, SLC36A1, CDK10, AVPR1A, TRIML2, UBE4A, ZNF181, PTPN5, CHMP4C, ZFAND1, RNF8, NOG, SMIM19, ZNF736, DSG3, ACSS1, ORC6, REG1B, PINLYP, PPBP, CFAP100, MZT2B,
GPX1, ELK4, ST8SIA5, JPH3, EIF4E, RB1CC1, SERPINB13, MRC2, RMDN1, CPNE3, OR5J2, THBS2, OR4D6, AXDND1, RARRES1, H2BC17, PCDHB5, OR13D1, HSD17B3, CATSPERB, DPT, LRIF1, ELOVL7, HS2ST1, SELENOF,
ANXA2, CUL4B, TSPAN5, TP53BP1, NACA, PCDHGA5, EEF1B2, NDUFS1, SPINK7, ZNF680, PPP1R17, CRNN, ELP5, LAPTM4A, ZNF706, FLRT3, ASF1A, TMIGD1, ASB15, PRAC1, CEP162, KIRREL3, PSTK, AP4S1, TTC38,
PTGR2, BTNL8, STK11IP, OR6C70, RFX8, CYP2C9, ZDBF2, OR10AG1, DPP10, C2CD4A, ZFC3H1, PDE11A, MBD3L2B, OR5A1, LELP1, CCDC146, HEXIM1, MTERF1, NUBPL, GPR84, PROC, PIKFYVE, CHRNA10, TRIM31, MMAB,
MED27, ZNF667, EPCIP, SPG11, IL13, AP1AR, ICE1, XKR9, KDM5D, RGS20, MYOZ2, KCNJ16, TMEM87A, PI3, AMPD1, SACS, SLC27A3, TMEM178A, KRTAP13-2, SPATA4, MAP3K11, RPS4Y1, DUXA, TSACC, PNLIP,
RASSF1, ERVW-1, SLC25A43, OR4K5, KIAA0408, TMEM38B, SYT14, OR5AK2, F2RL2, PSMD7, SLC35A5, SLC25A52, GPR174, RAB3C, PLIN4, HOOK3, OR51G2, RASGEF1C, ATG3, KRTAP21-3, DYNC1I2, CXCR5, RPS3, ZNF84, RAPGEF6,
MS4A4E, RNF186, FHIP2A, BICRAL, ZRSR2, PTAR1, NOCT, GALNT1, AKAP1, NXF3, KCNC2, GOLGA8B, CETN2, SCN2B, PCNX3, LRRN3, RAB4B, TRPM7, MEPE, ZMYM6, ZNF224, RBM34, ZEB1, OR4N5, SLC9A9,
ZNF670, ICAM2, SPACA1, TMEM106A, CCDC91, CYLC1, MAP3K1, GPC5, CNOT2, OR5I1, MGA, CD80, IRAK3, TRIM49, TECRL, FGF16, OXT, TMBIM4, OR8B8, CTBP2, FANCB, SLC39A10, SCAND3, PMAIP1, ANHX,
CWC25, DTX4, SLC10A1, SMPD2, ACSM4, SLC19A1, OR8G3, LYZL1, HEPHL1, TICRR, POSTN, KRT222, MELK, TMEM213, SEC62, FCSK, GLMN, TASOR2, PRPS1L1, ZSCAN25, OR10A2, PCDHB15, SCN1A, TMED5, TARS2,
TACO1, ARLN, DMRTA1, NEURL1, SUGT1, OR4M1, CD274, IL6, NIN, PAGE4, ARID1B, FICD, CHRM5, ADAM23, PLEKHA1, PLXNB3, IL22RA2, COL28A1, M6PR, CCDC198, IL25, OR8J1, POLA1, CFAP77, TMEM63C,
HOXA10, HOXA10-HOXA9, MNS1, FCRL5, UNC5CL, FMO1, MTCL1, SNTN, SEPTIN2, R3HDM1, ZRANB3, EIF2B5, MTMR2, FAM32A, APOL3, BAAT, LTN1, TMEM72, ZFP69B, TEX264, MYLK2, RAB31, CT45A8, PITRM1, TENT5C,
APOE, ENOSF1, TXLNG, SLC25A45, MYH11, LYPD1, SPATA31E1, ANKRD22, BLOC1S5, PPP1R9A, HAO1, UGT1A7, C1QTNF9, IDNK, TAS2R50, ZNF285, PFDN4, RPL10A, AMBRA1, SV2B, TEX26, TMPRSS11A, TIMM21, SMOX, OS9,
PSG8, COL20A1, PSAT1, TAOK1, OR2K2, AGXT2, AGAP1, DDX43, CSRP3, ZNF471, KHDRBS1, KIR2DL4, TAS2R46, RPS6KB1, TUBD1, UBE2V2, DNAJC12, LUM, ABCB5, BPNT1, BMPR1B, B3GALT5, ZSCAN5C, SLC35D1, PCDHGA12,
MAD2L1, CSNK2A2, TTC1, SLC7A2, SYT4, MIS18BP1, SH3BP5L, NNT, TRMT2B, NBPF19, ZNF615, GEMIN6, SRSF7, WDR5B, UBE2E1, KRT2, OR5T2, DIDO1, PTDSS1, SLC40A1, COPB2, CRIPTO3, MUC22, SNX32, LENG1,
SCAF8, PRODH, MINAR1, TSPAN32, SYF2, EXOC8, EFHD1, OPTC, LRRC4C, SRPK2, CCDC18, FZD6, NUDT19, CDH15, FAM216A, METAP2, XRCC2, NUP50, BBS12, TYW1B, TMPRSS4, SBSPON, TGM2, IKBKG, COMMD9,
CACNA1F, SPTLC1, NME1-NME2, GHDC, MEGF10, METTL23, TBP, TRIM40, ZNF485, MORC3, PIGB, MAPK15, KRI1, DNAJC5, SH3D19, SCYGR5, STK11, NANOGP8

Gene list: CEBPD
CCAAT/enhancer binding protein (C/EBP), delta. The protein encoded by this intronless gene is a bZIP transcription factor which can bind as a homodimer to certain DNA regulatory regions. It can also form heterodimers with the related protein CEBP-alpha. The encoded protein is important in the regulation of genes involved in immune and inflammatory responses, and may be involved in the regulation of genes associated with activation and/or differentiation of macrophages. The cytogenetic location of this locus has been reported as both 8p11 and 8q11. [provided by RefSeq, Sep 2010] (NCBI Entrez Gene Database, 1052)
Link: https://ncbi.nlm.nih.gov/gene/1052
